Organism: Homo sapiens
Source: MSigDB 2026.2.Hs, Human Phenotype Ontology

Members (182):
ETFB, SLC2A1, RNU4ATAC, TNFSF15, HCFC1, EPB42, UBR1, GYPC, SLC51A, MMEL1, LMBRD1, AKR1D1, LYN, IYD, IARS1, SLC5A5, ABCC2, FARSB, UGT1A1, PEX2, SLCO1B1, CDAN1, CASK, IL27RA, CHASERR,
CPT2, TRMU, SC5D, RHAG, D2HGDH, CBLIF, SEC63, RFX6, NT5C3A, PKHD1, MTRR, ZNF699, CD320, MMUT, SLC10A1, DGUOK, UROS, TMEM67, RNU6ATAC, LRP5, NKX2-5, SLC4A1, UQCRC2, DUOXA2, SLC17A5,
NR1H4, KCNN4, PEX1, MTTP, DNAJC19, RHD, CPOX, EPB41, IL12A, LIPT1, HSD3B7, RHCE, LBR, ACSF3, ABCB4, DUOX2, ABCB11, VIPAS39, TNPO3, MED12, TSHR, GLI2, MPV17, KLF1, GATA1,
SLC19A1, INSR, IDH2, SPTBN1, POMC, OTX2, TSHB, FOXE1, G6PD, ATP7B, TCEAL1, SLC35A2, PEX19, PGK1, GBA1, FDFT1, BAAT, PEX14, UBE2A, SERPINA1, SERAC1, NAA10, CYP7B1, PAFAH1B1, SEMA7A,
PRF1, ALDOB, POU2AF1, FOCAD, PRDX1, HMOX1, SPIB, GPX1, HK1, VPS50, ROBO1, POLG2, BLVRA, EIF2AK3, PAX8, SLC26A4, IRF5, VPS33B, TPO, PNPLA6, PRKCSH, SLC2A2, ADK, ABCD4, SLC25A13,
MMAA, MMAB, ALDH6A1, ODC1, KMT2D, HMBS, NPHP3, KIF12, ALG8, IFT56, ANK1, WDR35, IGF1, PSKH1, TMEM63B, WDR83OS, AMACR, GLRX5, SUCLG1, ABCD3, PFKM, ALDOA, OTC, ETFA, ETFDH,
GCDH, NEK8, RACGAP1, PKLR, KIF23, GPI, FH, SUCLA2, IL12RB1, SLCO1B3, SPTB, MMACHC, MMADHC, PIGA, ATP8B1, SUGCT, GSR, SLC30A10, ALDH7A1, DHTKD1, TG, NKX2-1, PIEZO1, OSTM1, L2HGDH,
HBB, CHD8, SPTA1, FBP1, TFAM, DCDC2, MYO5B

Set: HP_ABNORMAL_CIRCULATING_DICARBOXYLIC_ACID_CONCENTRATION
Abnormal circulating dicarboxylic acid concentration. Any deviation from the normal concentration of dicarboxylic acid in the blood circulation. []
Exact source: HP:0010995
